FOXJ3 (forkhead box J3)
Homo sapiens, ChEA3 tissue library, osteoblast

Content: genes co-expressed with the factor in samples of this tissue

Co-expressed genes (300):
SCAF8, ZKSCAN8, PKN2, BTAF1, MED23, MYSM1, RBM26, NKTR, CCNT2, CCNT1, RFX7, ATXN7, ZNF354C, UBXN7, NPEPPS, MON2, NF1, SLC25A36, CNOT6L, PPP4R1L, FNBP4, POMT1, ETAA1, PIAS1, SON,
THOC2, REV1, ZXDB, RNF139, UBE4A, BMS1P4, ZNF510, ZNF318, ZMYM1, FKTN, SOS1, ZNF441, PAXBP1, SP1, YTHDC2, RALGAPB, CPNE3, SPTAN1, NIPBL, BRD10, PSEN1, TRAPPC11, ZNF12, ZBTB1, AASDH,
MORC3, SF3B1, KLHL27, PRPF39, SYNRG, MARCHF7, BPTF, ZNF248, ASB7, ZNF17, LCA5, NSD3, MRPS31P5, FAM168A, TTBK2, ZNF852, RBM12, NR2C2, RBM33, NR2C1, KMT2A, CASK, CAST, PAN3, BAG5,
EPM2AIP1, UBR4, OFD1, SPOPL, SETD2, PRP4K, ZNF182, ZBTB11, RP11-632K20.7, UBN2, AFTPH, BRAF, OGA, COG3, ARID2, DCAF16, TMED10, PPM1A, ZNF615, GON4L, KMT2E, AKAP11, PEX1, AP1G1, NCOA1,
ICE1, UBE3A, RNF38, CMTR2, ATP11B, GIT2, MKLN1, ZNF304, DOP1A, CTNNA1, MET, AFF4, ZNF140, CCDC146, GAPVD1, ZBTB33, LMBR1, YTHDF3, XRN1, SCAF11, MARCHF6, PDZK1, RCOR3, GLG1, CAPRIN1,
RNPC3, ZNF148, BMPR2, ZNF112, GOLGA8A, DMTF1, RAD23B, FRS2, ZNF292, ZNF800, RBFOX2, WDR26, SMARCAD1, ZFP62, SPIN1, VDAC1P8, SAXO6, ZMYM2, TRIM33, TM9SF2, RUFY2, BCLAF3, DDX17, TARBP1, RSBN1,
CMTM4, ZC3H11A, NHLRC2, TJP1, PHIP, NFAT5, PFN1P2, PTAR1, RAPGEF2, PRKAR1A, CHD8, FBXO3, PDS5A, MIER3, RBAK, RP11-295P9.13, SAMD8, TSSK4, USP30, FBXW11, BMS1P2, SLC9A6, DENND11, TNKS, TTC13,
CAND1, LTN1, WWC2, JMJD1C, LINS1, DNAJC27, ZBED5, GTF2I, TAOK1, NAA16, POGZ, BICRAL, ZNF655, LONP2, TAB3, RPS6KC1, PDCD6IP, RNMT, EP300, CASD1, SNX14, DCAF5, NRIP1, USP42, DCAF8,
CLIC4, MIA3, PIP4K2B, NOTCH2, N4BP1, ZNF134, WDR35, VWA8, OSMR, NAPEPLD, KIAA0232, S100PBP, PRKAA1, EML4, ZNF418, ZFC3H1, GPBP1L1, UBXN4, ECPAS, ARHGAP32, OTUD4, STRN, DGKE, ANKRD17, HMG20A,
ZNF300, PHLPP2, ARID4B, PNISR, ZC3H14, CDK12, KIAA0753, TIA1, POLK, RAPGEF6, ZNF700, DENND4C, LANCL1, CEP85L, TAF1, G3BP2, IFT70A, GPATCH2L, MARCHF1, EMSY, ZFP28, ZMYM4, LATS1, LPGAT1, SPRED1,
KRIT1, FCHO2, ZNF84, MED13, EBLN2, RPS6KA3, TMEM131, RLF, SIKE1, POLI, GPATCH8, SETD5, ASXL1, CREBZF, DHX32, DCAF17, ADAM10, METTL14, ADD1, NAALADL2, EXOG, PCNX1, ZDHHC17, EIF2AK3, HYCC2,
INO80D, ZNF224, XPO1, TRIP12, STX16-NPEPL1, RALGAPA2, FBXL17, CCDC80, RP11-762H8.2, CCDC39, ZFYVE9, ZMYM5, NPHP3, ZBTB40, ARFGEF1, SEC61A2, ANKRD18EP, ATF7IP, RBM12B, AFDN, SCYL3, TRPC1, ZNF160, ZNF436, HCFC2
